Organism: Homo sapiens
Source: ChEA3, Enrichr query co-occurrence library
Content: the 300 genes that most often appear with the factor in gene lists submitted for enrichment analysis

Co-occurring genes (299):
FZR1, TINAGL1, DSP, AURKB, EPCAM, BHLHE40, KRT19, REXO2, NCOA3, KRT18, PERP, SPINT2, HOOK1, FOS, SPINT1, LAMC2, HOOK2, KRT8, LAMB3, MPZL2, CLDN4, CHEK2, ELF3, LAD1, ATF3,
EGR1, PTP4A3, NDRG1, ST14, PPL, ESRP1, CDKN1A, CLDN7, ATP1B1, PRSS8, DDIT4, CSTB, JUP, KLF5, TXNIP, EHF, ERBB3, KRT7, FXYD3, EFNA1, THBS1, JUN, CELSR1, DSC3, KLF4,
SERPINB8, TACSTD2, PCDHB16, CXCL10, LGALS3, SDC4, BTG2, PRNP, LSR, ITGB4, RAB25, PXDN, DDR2, CD9, DSG2, SOX9, CLDN1, CLDN3, F2RL1, ITGA6, GDF15, ID1, ANXA3, F11R, GRB7,
CDCP1, VSIG2, CDH15, DLEC1, IGFBP3, LRIG1, SLC2A1, S100A11P1, SERPINB5, MLF2, PLPPR3, IGFBP5, CCN1, TGM2, OCLN, DUSP12, HSPB1, CD44, MAL2, AHNAK, CCN2, EPAS1, IER3, TGFBI, ANXA1,
CD55, CPA4, GRHL2, CCND1, FN1, SERPINE2, GATA3, KLF6, RIPK4, SGK1, FBXO32, SOAT2, CA2, SERPINE1, TIMP3, PDLIM1, WFDC2, SDC1, CLU, CXADR, MAPK13, PTGS2, CGN, DDR1, EPS8L2,
GPRC5A, DPP4, EDN1, KCNK1, GPX3, LMO7, CNTN1, MYH7B, ALDH1A3, CD24, DUSP6, GBP2, FOSL2, SLC38A1, CDC50B, SLC40A1, ITM2C, FLNB, ID3, TNC, VIM, PTPRF, ASS1, MRTFA, GALNT3,
JAG1, ICAM1, FHL2, LAMA4, PDPK1, PKP3, EZR, TUBA4A, EPHX1, PMEPA1, TM4SF1, RBM47, EPHA2, RGS2, GATD3, ERRFI1, AKAP12, ETS2, GPNMB, TUFT1, JUNB, POLR1G, ID2, MYC, IGFBP2,
PROM1, ADGRG1, TJP2, LCN2, SGK3, ANXA2, CXCL12, FST, FGFBP1, TJP3, DUSP4, ABLIM1, PHLDA1, TRAF3, COL1A1, POLR2D, S100A10, APOE, KRT17, PLK2, GADD45A, LGALS3BP, CXXC1, TNFAIP3, DHRS3,
AQP3, FADS1, NIBAN1, GSN, ALDOC, GJB2, MYO5B, FGFR1, KRT15, FERMT1, SORL1, SCNN1A, COL18A1, NFKBIA, ADM, MAP7, FABP5P1, AP1M2, CCND2, TRIM29, GLUL, NT5E, CKB, FANCA, TAGLN2,
PKN1, PRKCSH, FGFR3, ZFP36, NUPR1, PKP2, PKP1, MGST1, SOX4, DUSP5, EMP1, CTDSP2, HMOX1, SLC7A5, TNFRSF12A, CTSH, LGALSL, LIMA1, RETREG1, IGFBP4, MMP2, S100A6, PBX1, TPD52, PRPF38B,
C3, SELENOP, DHCR24, MYO5C, COL3A1, IRF1, HPGD, CD74, TFCP2L1, SULF2, EFNA2, EGFR, ABCC3, TSPAN13, PDGFB, LLGL2, SLPI, CXCR4, FMO4, INSIG1, EGLN3, FOXA1, HECA, MAFB, TMPRSS2,
IFITM3, PDK4, BAIAP2L1, MMP14, COL17A1, EGR2, SERINC2, HHAT, MARVELD2, CAPG, RRM2, TFAP2A, COL4A1, ACTA2, EFNB2, RND3, ARID4A, CEBPD, PFKFB3, HTRA1, NQO1, PXMP2, BMP4, HRNR

Transcription factor: IRF6 (interferon regulatory factor 6)
